GO term: efflux transmembrane transporter activity
Species: Homo sapiens
Database: Gene Ontology annotations
Description: Enables the transfer of a specific substance or related group of substances from the inside of the cell to the outside of the cell across a membrane.
Identifier: GO:0015562
Synonyms: efflux permease activity; efflux transporter activity
Parent terms: is a transmembrane transporter activity
Child terms with annotated genes: monoatomic cation efflux transmembrane transporter activity (2); borate efflux transmembrane transporter activity (1)
Aspect: molecular function
Evidence codes: IBA biological aspect of ancestor; IDA direct assay; IEA electronic annotation; IGI genetic interaction; IMP mutant phenotype; ISS sequence or structural similarity

Genes annotated directly (14):
- ABCB1 (ATP binding cassette subfamily B member 1): enables, IGI with RNAcentral:URS000021202F_9606 (has input CHEBI:165223; part of xenobiotic detoxification by transmembrane export across the plasma membrane) PMID:23893241; IGI with RNAcentral:URS000021202F_9606 (has input vincristine; part of xenobiotic detoxification by transmembrane export across the plasma membrane) PMID:23893241; IMP (occurs in choroid plexus epithelial cell) PMID:25986174; IDA (has input paclitaxel; part of xenobiotic detoxification by transmembrane export across the plasma membrane) PMID:26850595; 4 more
- ABCB5 (ATP binding cassette subfamily B member 5): enables, IDA PMID:12960149
- ABCB6 (ATP binding cassette subfamily B member 6 (LAN blood group)): enables, IDA PMID:17661442
- ABCC1 (ATP binding cassette subfamily C member 1 (ABCC1 blood group)): enables, IMP (occurs in choroid plexus epithelial cell) PMID:25986174; IEA; ISS (has input glutathione; occurs in astrocyte) PMID:26200696
- ABCC4 (ATP binding cassette subfamily C member 4 (PEL blood group)): enables, IMP (occurs in choroid plexus epithelial cell) PMID:25986174
- ABCC5 (ATP binding cassette subfamily C member 5): enables, IDA (occurs in basal plasma membrane; occurs in epithelial cell; has input S-(2,4-dinitrophenyl)glutathione; occurs in basal plasma membrane; occurs in epithelial cell) PMID:10840050
- ABCG2 (ATP binding cassette subfamily G member 2 (JR blood group)): enables, IMP PMID:17145775; IMP PMID:19506252; ISS (has input mitoxantrone); IBA; 1 more
- GJA1 (gap junction protein alpha 1): enables, IEA; ISS (has input glutathione; occurs in astrocyte) PMID:26200696; ISS (has input peptidyl-glutamate; occurs in astrocyte) PMID:26200696
- SLC17A3 (solute carrier family 17 member 3): enables, IDA PMID:20810651; IBA
- SLC22A2 (solute carrier family 22 member 2): enables, IDA (has input choline; has input N-methyl-4-phenylpyridinium; part of cellular detoxification; part of xenobiotic transport) PMID:9687576
- SLC26A6 (solute carrier family 26 member 6): enables, ISS
- SLC27A1 (solute carrier family 27 member 1): enables, IDA (has input biotin) PMID:28035674; IDA (has input docosahexaenoic acid) PMID:28035674; IMP (has input docosahexaenoic acid; occurs in brain microvascular endothelial cell) PMID:31091338
- SLC29A4 (solute carrier family 29 member 4): enables, IDA PMID:16099839; IDA PMID:31537831; IMP (occurs in brain microvascular endothelial cell; has input amisulpride) PMID:31842924
- XPR1 (xenotropic and polytropic retrovirus receptor 1): enables, IMP PMID:23791524; IBA

Further genes annotated to more specific terms (3):
- SLC30A5 (solute carrier family 30 member 5)
- SLC4A11 (solute carrier family 4 member 11)
- SLC39A9 (solute carrier family 39 member 9)
